Organism: Mus musculus
Source: Gene Ontology annotations
Aspect: biological process
Evidence codes: IBA biological aspect of ancestor; IEA electronic annotation; IGI genetic interaction; IMP mutant phenotype

Genes annotated directly (26):
- Ripor2 (RHO family interacting cell polarization regulator 2): involved in, IMP PMID:27269051
- Grxcr1 (glutaredoxin, cysteine rich 1): acts upstream of or within, IMP PMID:35235570
- Atp2b2 (ATPase, Ca++ transporting, plasma membrane 2): acts upstream of or within, IMP (occurs in auditory hair cell; occurs in organ of Corti) PMID:11875276
- Pdzd7 (PDZ domain containing 7): acts upstream of or within, IMP (occurs in cochlear outer hair cell; occurs in cochlea) PMID:24334608 | involved in, IBA
- Scrib (scribbled planar cell polarity): acts upstream of or within, IGI with Sec24b (occurs in auditory hair cell) PMID:20215345
- Myo7a (myosin VIIA): acts upstream of or within, IMP PMID:11753415; IMP PMID:12121736; IMP (occurs in cochlear inner hair cell; occurs in organ of Corti) PMID:17050716; IMP (occurs in cochlear outer hair cell; occurs in organ of Corti) PMID:17050716
- Clic5 (chloride intracellular channel 5): acts upstream of or within, IMP (occurs in auditory hair cell; occurs in inner ear) PMID:17021174; IMP (occurs in vestibular hair cell; occurs in inner ear) PMID:17021174
- Sod1 (superoxide dismutase 1, soluble): acts upstream of or within, IMP (occurs in auditory hair cell; occurs in ear) PMID:10464373; IMP (occurs in auditory hair cell; occurs in cochlea) PMID:10466888
- Myo3b (myosin IIIB): involved in, IGI with Myo3a (part of sensory perception of sound; occurs in cochlear inner hair cell) PMID:26754646; IGI with Myo3a (part of sensory perception of sound; occurs in cochlear outer hair cell) PMID:26754646; IMP (part of sensory perception of sound; occurs in cochlear inner hair cell) PMID:26754646; IMP (part of sensory perception of sound; occurs in cochlear outer hair cell) PMID:26754646; 1 more
- Ankrd24 (ankyrin repeat domain 24): involved in, IMP PMID:35175278
- Grxcr2 (glutaredoxin, cysteine rich 2): acts upstream of or within, IGI with Tprn PMID:30380417; IMP PMID:30380417
- Clrn2 (clarin 2): involved in, IMP PMID:33496845
- Tprn (taperin): acts upstream of or within, IGI with Grxcr2 PMID:30380417 | involved in, IBA
- Sec24b (SEC24 homolog B, COPII coat complex component): acts upstream of or within, IGI with Scrib (occurs in auditory hair cell) PMID:20215345; IMP (occurs in auditory hair cell) PMID:20215345
- Nherf1 (NHERF family PDZ scaffold protein 1): acts upstream of or within, IMP (occurs in cochlea) PMID:24920589
- Cdh23 (cadherin related 23 (otocadherin)): acts upstream of or within, IMP (occurs in cochlear inner hair cell; occurs in organ of Corti) PMID:11138008; IMP (occurs in cochlear outer hair cell; occurs in organ of Corti) PMID:11138008; IMP (occurs in cochlear outer hair cell; occurs in organ of Corti) PMID:11322776; IMP PMID:12121736; 10 more
- Rest (RE1-silencing transcription factor): involved in, IMP PMID:29961578
- Whrn (whirlin): acts upstream of or within, IMP PMID:27117407 | involved in, IBA
- Pcdh15 (protocadherin 15): acts upstream of or within, IMP (occurs in cochlear inner hair cell; occurs in organ of Corti) PMID:10978835; IMP (occurs in cochlear outer hair cell; occurs in organ of Corti) PMID:10978835; IMP (occurs in cochlear inner hair cell; occurs in organ of Corti) PMID:11124469; IMP (occurs in cochlear outer hair cell; occurs in organ of Corti) PMID:11124469; 4 more
- Clrn1 (clarin 1): acts upstream of or within, IMP PMID:19414487; IMP (occurs in cochlear outer hair cell) PMID:19423712
- Triobp (TRIO and F-actin binding protein): acts upstream of or within, IMP PMID:20510926
- Strc (stereocilin): acts upstream of or within, IMP (occurs in cochlear outer hair cell) PMID:18849963; IGI with Tecta (occurs in cochlear outer hair cell) PMID:30801007 | involved in, IMP PMID:21165971
- Pls1 (plastin 1 (I-isoform)): involved in, IMP PMID:25124451
- Myo3a (myosin IIIA): involved in, IGI with Myo3b (part of sensory perception of sound; occurs in cochlear inner hair cell) PMID:26754646; IGI with Myo3b (part of sensory perception of sound; occurs in cochlear outer hair cell) PMID:26754646; IMP (part of sensory perception of sound; occurs in cochlear inner hair cell) PMID:26754646; IMP (part of sensory perception of sound; occurs in cochlear outer hair cell) PMID:26754646; 1 more
- Tecta (tectorin alpha): acts upstream of or within, IGI with Strc (occurs in cochlear outer hair cell) PMID:30801007
- Lhfpl5 (lipoma HMGIC fusion partner-like 5): acts upstream of or within, IMP (occurs in auditory hair cell; occurs in inner ear) PMID:15905332; IMP (occurs in vestibular hair cell; occurs in inner ear) PMID:15905332; IMP (occurs in auditory hair cell; occurs in organ of Corti) PMID:17876667; IMP (occurs in auditory hair cell; occurs in cochlear duct) PMID:23217710

GO term: auditory receptor cell stereocilium organization
A process that is carried out at the cellular level which results in the assembly, arrangement of constituent parts, or disassembly of a stereocilium. A stereocilium is an actin-based protrusion from the apical surface of auditory hair cells.
Identifier: GO:0060088
Synonyms: auditory receptor cell stereocilium organisation
Parent terms: is a inner ear receptor cell stereocilium organization; part of auditory receptor cell morphogenesis
